Organism: Sus scrofa
Source: Gene Ontology annotations
Aspect: biological process
Evidence codes: IEA electronic annotation

Genes annotated directly (1):
- SRC (SRC proto-oncogene, non-receptor tyrosine kinase): involved in, IEA

Further genes annotated to more specific terms (7):
TRIM3, WDFY1, F2RL1, PTPN22, RNF170, UBQLN1, TNFAIP3

GO term: regulation of toll-like receptor 3 signaling pathway
Any process that modulates the frequency, rate, or extent of toll-like receptor 3 signaling pathway.
Identifier: GO:0034139
Synonyms: regulation of TLR3 signaling pathway; regulation of toll-like receptor 3 signalling pathway
Parent terms: is a regulation of cytoplasmic pattern recognition receptor signaling pathway
Regulates: regulates toll-like receptor 3 signaling pathway
Child terms with annotated genes: negative regulation of toll-like receptor 3 signaling pathway (4); positive regulation of toll-like receptor 3 signaling pathway (4)
